phosphorus metabolism disease
Homo sapiens, Harmonizome dataset DISEASES Text-mining Gene-Disease Association Evidence Scores

Set type: disease
Association: gene-disease associations from automated text-mining of biomedical literature
Measurement: association by text-mining

Genes (153):
FGF23, PTH, PHEX, KL, SLC34A3, GALNT3, ALPL, ALPG, ALPP, SLC34A1, CYP27B1, EMP1, MEPE, CASR, VDR, STX16, GNAS, DMP1, FGF1, PTHLH, FAM20C, BGLAP, SFRP4, MGAM, SLC20A2,
SLC34A2, CALCA, ALB, AHSG, CLCN5, MGP, KNTC1, XPO4, SLC20A1, RUNX2, SPP1, SKA1, CYP24A1, INS, ENPP1, FGFR1, GCM2, STC1, NHERF1, SP7, FURIN, SOST, B2M, TLCD4, SAMD9,
BMP2, GALNT8, MTOR, FGF7, TNFRSF11B, GLRA2, FGFR4, FBN2, MB, UBE2Q1, FAM20B, CHPF, FOCAD, GC, BMP7, GALNT13, RBM25, IBSP, GOT1, MED1, HYI, IGF1, GALNT15, GOT2, TAGLN,
CRP, CSDE1, TRPV6, FRZB, CA10, IL2, PDXP, FGF19, LINS1, OCRL, GPRC6A, FTH1, FTL, TF, TMPO, SLC9A3, GAS6, TPRG1L, CDAN1, SIX2, BSND, GALNT12, SFMBT1, SLC17A1, TRPV5,
SDHD, GUSB, PPP1R10, LTO1, FAM20A, FBXL20, LYZ, SFRP1, ACP3, SLC12A3, SRY, GALNT2, EFNA5, FGFR3, CLDN16, GRB14, GNA15, DSPP, GNA11, CLCNKB, STC2, LRRC4C, CCDC34, ANXA7, MTDH,
GCG, AQP2, FGF6, AP2B1, WDHD1, KCNJ1, MSX2, TIGAR, SEPTIN1, SOX5, TFAP2B, HPX, ATP6V0A2, PPA1, BMP3, SPTA1, ST6GALNAC1, SLC25A20, TPD52, GAPDH, AVP, B4GALNT1, ATP2B1, ATP6V1B1, ANGPTL3,
ACE, AXL, SST
